Organism: Mus musculus
Source: MSigDB 2026.2.Mm, GO biological process

Members (576):
Klre1, Abl2, Oas1h, Defa5, Arid5a, Malt1, Tnfrsf13c, Tut4, Ccl4, Crtam, Stat1, Runx1, Ccl3, Gsdmd, Fgr, Agpat1, Ifih1, Nod1, Rab1a, Serpine1, Usp22, Ins2, Il17d, Cd6, Peli1,
Sting1, Arnt, Cd40, Elane, Cd200, Tnfsf4, Optn, Gata3, Il4ra, Itk, Rtn4, Stoml2, Stat5a, Oas1f, H2-Q7, Il9, Kpna6, Htr2b, Tirap, Pbld1, Cebpg, Defa28, Clec5a, F2r, Cebpb,
Trim56, Nek7, Il4, Il6ra, Traf3, Nfatc4, Hsp90aa1, Tradd, Il17a, Rab7b, Cadm1, Ifnb1, Tnfrsf14, Arhgef2, Tlr9, Il12rb2, Mrgprb2, Apoa2, Ereg, Cd36, Tlr6, Cyrib, Tlr8, Mir21a, Irf4,
Nlrp10, Jak2, Scamp5, Lgals9, Scrib, Mefv, Trem2, Tlr1, Dhx33, Irak1, Lrrc32, Chil6, Oas2, Fzd5, Afap1l2, Sptbn1, Ceacam20, Chi3l1, Mapkapk2, Traf2, Isl1, Ulbp1, Nrdc, Adam10, Nmb,
Hpse, Cybb, Cd160, Rsad2, Ffar3, Il23a, Tusc2, Defa2, Rgcc, Il17re, Adipoq, Nos2, Pou2f2, Defa27, Pde4b, C3, Il17rb, Il36g, Gbp5, Prkd2, Tbk1, Tnfsf9, Psg22, Cd83, Zfp580,
Pou2af1, Cd40lg, Card9, Ptger4, Cd274, Hspa1b, Il1rl1, Steep1, Clec12a, Appl1, Panx3, Tbc1d23, Brca1, Tslp, Cd55, Btnl2, Gsdma3, Ptprc, Fcnb, Rftn1, Hmgb1, Klrk1, Nox1, Clec4n, Duox1,
Gapdhrt, Banf1, Tlr4, Rora, Ifi207, Uap1, Sirt1, Cd28, Il17rc, Zbtb20, Chil4, Ccm2l, Osm, Panx1, Garin5a, 1810019D21Rik, Smad3, Fcna, Glmn, Gapdh, Sulf2, Lpl, Trim65, Carmil2, Plcg2,
Oas3, Atp6ap2, Ripk1, Il17ra, Mdk, Chia1, Il12a, Creb1, Crhr2, Naip5, Ankrd42, Il27, Clec7a, Sorl1, Trim15, Hspb1, Ly96, Park7, Il2, Nlrp9b, Polr3g, Laptm5, Dhx36, Ncl, Nlrp1a,
Twist1, Mapk13, Tyk2, Agpat2, C1qtnf3, Il36b, Tomm70a, Vtcn1, Oas1a, Zc3hav1, Il21, Fadd, Irf8, Atf2, Havcr2, Wnt3a, Polr3d, Adora2b, Sectm1b, Agt, G3bp1, Clec4e, Lrrk2, Polr3c, Trpv4,
Map3k7, Sod1, Alox8, Src, Eif2ak2, Nlrc4, P2rx7, Ptpn22, Nlrp1b, Nlrp3, Tab1, Il17b, Slc7a5, Irak3, Nr3c1, Serpinf2, Htr2a, Mapk11, Ptafr, S100a13, Ticam1, Tlr7, Defa23, Adam17, Rara,
Rigi, F3, Stmp1, Il23r, Tnfrsf1a, Il6, Zcchc3, Tmed10, Tmf1, Ephb2, Nr1h4, Gdnf, Zfpm1, Tlr3, Cd34, Mir324, Defa34, Ido1, Pten, Gdf2, Tbx21, Atf4, Sulf1, Il12b, Dhx58,
Isg15, Defa17, Flt4, Agtr1a, Tigit, Cul3, Prg3, Slamf6, Rad21, Nmbr, Cd300c2, Sash3, Il36a, Defa31, Rel, Irf3, Irf7, Pibf1, C3ar1, Mmp12, Pde4d, Mapk9, Ltb, Ccr7, Ager,
H2-M3, Tlr5, Traf3ip3, Il1rap, Cd55b, Ccl2, Prkcq, Lum, Ccdc88b, Clnk, F2rl1, Scimp, Wnt11, Tlr2, Fermt1, Btk, Oas1c, Il13, Cd84, Camp, Defa25, Defa26, Chil3, Rbx1, Nmur1,
Defa30, Oas1e, P2ry2, Ptpn6, Bcl10, Arfgap2, Pla2r1, Kat8, Ptpn11, Ccl19, Hras, Xaf1, Tnfrsf8, Fcgr3, Cgas, Cd27, Rab2b, Il12rb1, C5ar1, Zp3, C1qtnf4, Slamf1, Unc93b1, Ccbe1, AI182371,
Myb, Wnt5a, Dhx9, Arfgef2, Ptprj, Polr3a, Foxp1, Gata4, Tek, Prg2, Adra2a, Cd81, App, Nr4a3, Kpna2, Mapk14, Cd209d, Il1r1, Trim32, Extl3, Rnf135, Cyp1b1, Cd74, Gimap3, Hspa1a,
Riok3, Xiap, Vegfd, Pqbp1, Clec9a, Txk, Nmu, Il16, Mir155, Ccn1, Stat3, Rela, Il10ra, Gimap5, Tgfb1, Hspd1, Rps3, Eif2ak3, Ccl1, Thbs1, Prkcz, Il7, Clu, Ighe, Casp8,
Postn, Mif, Zbtb7b, Serpinb7, Cxcl17, Akirin2, Gsk3b, Il27ra, Cd7, Il10, Irf5, Hgf, Crlf2, Il1a, Tank, Hdac1, Lta, Fcer1g, Sectm1a, Spn, Dhx35, Usp50, Ccl20, Hk1, Gapdhrt2,
Hif1a, Nod2, Il18, Lep, Ticam2, Pnp, Hc, Fcgr2b, Ucn, Pycard, Kat2a, Cd3e, Traf6, Ighd, Ptgs2, Cd1d1, Chil5, Il17c, Fcgr1, Klhl22, Aim2, Sphk1, Psen1, Heg1, Flt3,
Ccr5, Trim6, Bmpr1a, Rock2, Stat5b, Ripk2, Icosl, Hdac2, Tarm1, Phb1, Dennd1b, Casp1, Nras, Frmd8, Polr3f, Il33, Trim27, Sphk2, Il15, Cd46, Cd2, Ddit3, Selenok, Ifnar1, Pbld2,
Slc11a1, B2m, Nfam1, Ddx41, Cd14, Nodal, Setd4, Xcl1, Pla2g3, Il1b, Il20rb, Mavs, Sema7a, Grk2, Abcc8, Lbp, Irf1, Siglec1, Pnp2, Opa1, Defb25, Trim28, Ikbke, Ddx21, Card11,
Oas1d, Defa3, Ccr2, Polr3b, Cd244a, Lurap1, Ccl5, Foxp3, Bsg, Csf1r, Il1rl2, Cx3cl1, Ptger2, Epx, Xbp1, Il17f, Mbp, Reg3a, Chuk, Casp4, Adcyap1, Spon2, Lrrfip2, Nlrp6, Cyba,
Defa40, Cd226, Hmgb2, Drd2, Adam8, Batf, Akap12, Tnf, Ly9, Ffar2, Plcb1, Lamtor5, Mcoln2, Rbm47, Csf2, Arrdc4, Hilpda, Cd209b, Mmp8, Egr1, Lilra5, Myd88, Ifngr1, Inava, Ddx1,
Lacc1, Aire, Abl1, Syk, Ifng, Hyal2, Anxa1, Cd276, Ins1, Gpr65, Ddx3x, Pik3r1, Tyrobp, Calca, Dlk1, Agtr2, Gpsm3, Setd2, Fcer1a, Panx2, Lrp1, Defa24, Aif1, Kit, Bcl3,
Il18r1

Set: GOBP_POSITIVE_REGULATION_OF_CYTOKINE_PRODUCTION
positive regulation of cytokine production
Exact source: GO:0001819
